npm3
Homo sapiens, Harmonizome dataset GeneRIF Biological Term Annotations

nucleophosmin/nucleoplasmin 3. The protein encoded by this gene is related to the nuclear chaperone phosphoproteins, nucleoplasmin and nucleophosmin. This protein is strongly expressed in diverse cell types where it localizes primarily to the nucleus. Based on its similarity to nucleoplasmin and nucleophosmin, this protein likely functions as a molecular chaperone in the cell nucleus. [provided by RefSeq, Oct 2008] (NCBI Entrez Gene Database, 10360)

Set type: biological term
Association: gene-biological term associations from literature-supported statements describing functions of genes
Measurement: association by literature curation

Genes (5):
- NPM3 (nucleophosmin/nucleoplasmin 3)
- NPM1 (nucleophosmin 1)
- EP300 (EP300 lysine acetyltransferase)
- NPM2 (nucleophosmin/nucleoplasmin 2)
- TNP2 (transition protein 2)
